# signal transduction in response to DNA damage (GO:0042770)

Organism: Caenorhabditis elegans
Source: WormEnrichr library GO Biological Process GeneRIF
Set type: genes linked to the term through PubMed papers that mention both

Genes (21):
- abl-1 (F-actin binding domain-containing protein;Tyrosine-protein kinase;Tyrosine-protein kinase abl-1)
- apn-1 (Apurinic-apyrimidinic endonuclease)
- bli-3 (Dual oxidase 1)
- ced-13 (uncharacterized protein)
- cep-1 (Transcription factor cep-1)
- daf-16 (Forkhead box protein O)
- dop-3 (Dopamine receptor 3)
- egl-1 (Programmed cell death activator egl-1)
- egl-27 (Egg-laying defective protein 27;GATA-type domain-containing protein)
- exo-3 (DNA-(apurinic or apyrimidinic site) endonuclease;exodeoxyribonuclease III)
- fsn-1 (F-box/SPRY domain-containing protein 1)
- ire-1 (Serine/threonine-protein kinase;non-specific serine/threonine protein kinase)
- jmjd-1.1 (JmjC domain-containing protein)
- kri-1 (FERM domain-containing protein)
- mek-1 (Dual specificity mitogen-activated protein kinase kinase mek-1)
- mpk-1 (Mitogen-activated protein kinase mpk-1)
- ndx-2 (Putative nudix hydrolase 2)
- pmk-3 (Mitogen-activated protein kinase pmk-3;mitogen-activated protein kinase)
- prmt-5 (Protein arginine N-methyltransferase 5)
- sek-1 (Dual specificity mitogen-activated protein kinase kinase sek-1)
- skn-1 (BZIP domain-containing protein;Protein skinhead-1)
